microRNA set: GUAAGGA
Species: Gallus gallus
Database: miEAA, miRBase Seed family mature

microRNAs (1):
- gga-miR-1793
